Organism: Homo sapiens
Source: Enrichr library Rare Diseases GeneRIF Gene Lists
Set type: genes associated with a disease
Resource: https://www.ncbi.nlm.nih.gov/gene/about-generif

Genes (37):
- ACE (angiotensin I converting enzyme)
- ANKRD1 (ankyrin repeat domain 1)
- CDH2 (cadherin 2)
- CEBPA (CCAAT enhancer binding protein alpha)
- CTNNA3 (catenin alpha 3)
- CTNNB1 (catenin beta 1)
- DES (desmin)
- DSC2 (desmocollin 2)
- DSG2 (desmoglein 2)
- DSP (desmoplakin)
- EDN1 (endothelin 1)
- FKBP1B (FKBP prolyl isomerase 1B)
- GJA1 (gap junction protein alpha 1)
- HACD1 (3-hydroxyacyl-CoA dehydratase 1)
- HSPA4 (heat shock protein family A (Hsp70) member 4)
- ISL1 (ISL LIM homeobox 1)
- ISM2 (isthmin 2)
- JUP (junction plakoglobin)
- KCNQ1 (potassium voltage-gated channel subfamily Q member 1)
- LDB3 (LIM domain binding 3)
- LMNA (lamin A/C)
- MAPRE1 (microtubule associated protein RP/EB family member 1)
- MYBPC3 (myosin binding protein C3)
- NPPB (natriuretic peptide B)
- PERP (p53 apoptosis effector related to PMP22)
- PKP2 (plakophilin 2)
- PLN (phospholamban)
- PPARG (peroxisome proliferator activated receptor gamma)
- RYR2 (ryanodine receptor 2)
- SCN10A (sodium voltage-gated channel alpha subunit 10)
- SCN5A (sodium voltage-gated channel alpha subunit 5)
- ST2 (suppression of tumorigenicity 2)
- TAFAZZIN (tafazzin, phospholipid-lysophospholipid transacylase)
- TGFB3 (transforming growth factor beta 3)
- TMEM43 (transmembrane protein 43)
- TP63 (tumor protein p63)
- TTN (titin)

Gene set: Arrhythmogenic right ventricular dysplasia
